Organism: Homo sapiens
Source: Enrichr library DisGeNET
Set type: genes associated with a disease
Resource: https://www.disgenet.org

Genes (74):
ADM, AKR1C1, APC, APOE, APRT, AR, ARID1A, ATM, BAX, BCL2, CCND3, CDK2, CDK4, CDK6, CDKN1C, CDKN2A, CELSR2, CHST3, COMT, CREBBP, CSRP1, CYP11A1, CYP2B6, DDX1, DNMT1,
EIF4E, EPHB4, ERRFI1, ESR1, ESR2, FES, FGFR4, GABPA, GJA1, GJB1, GJB2, HFE, HSD17B7, IGF2, KRAS, MIR181A2, MLH1, MMP26, MRC1, MSH2, MT-CO2, NCOA1, NCOA3, NCOR2, NFE2L2,
OPN1LW, OVGP1, PAG1, PCBP4, PGR, PIK3CA, PNPLA2, PRL, PTEN, PTGS2, RARB, RASSF1, RBP1, RPL36A, SCGB1A1, SERPINF1, SFRP4, SRC, STS, SULT1E1, TFF3, TLR1, TNF, TP53

Gene set: Endometrial Hyperplasia
